# DOV13

Organism: Homo sapiens
Source: Harmonizome dataset COSMIC Cell Line Gene Mutation Profiles
Set type: cell line
Association: gene-cell line associations by mutation of gene in cell line
Measurement: gene mutation by data aggregation

Ovarian carcinoma cell line. (BRENDA Tissue and Enzyme Source Ontology, BTO_0003638)

Genes (381):
KIR2DL4, GJC1, SMARCC2, EDN1, LILRB3, LRP10, NOC3L, SCGB2A1, CAMSAP3, MAP3K15, SLC6A19, MRAS, TFG, NECTIN4, CYLC1, FLG, RBM20, SLC1A4, CHPF, CHIA, VIPR2, CHAF1B, ALDH1L2, AKAP6, DCP1A,
UBQLN2, HCAR3, GZMM, TTC29, PLCL2, FES, XKR6, FYRD1, LTK, NTAN1, AP2A1, MIER3, NPFF, TMED1, GOLGA8G, SRRM2, PTK7, THSD7B, CERKL, OVCH2, METTL15, GSAP, TIGD6, ZNF66, RBMXL3,
TNIP3, DRG2, MMP15, IARS2, HLA-DRB1, SNRPN, SRP72, GP2, ATR, ADGRL3, ZNF594, SCD5, SMARCD1, OPN3, ABCA2, ASPM, POM121L12, BSPRY, TRIO, HEG1, SLC25A3, ATXN3, MAZ, FBXO16, BLTP2,
CPT1B, AGGF1, MUTYH, MUC4, RALGAPA2, AK9, GPR149, SLC25A22, MANF, SETD1B, AFM, JARID2, FNDC3B, MLXIP, PBX4, SFTPA1, PNPLA2, TPTE, KCNJ11, SCCPDH, PCNX3, ANKRD17, PLIN5, SCNN1A, GTF2H4,
LGI2, PZP, HIVEP3, CYB5R4, PCDHB2, ZNF829, CYP2C19, MXRA5, PRDM10, NFE2L3, PDLIM2, AHNAK2, CACNB2, LILRA6, ALKBH3, OR5H15, TNFRSF11A, RRBP1, CRHR1, ZC3HAV1, NFATC1, TSC22D1, ACADL, RSPH3, SUN5,
RASGRF1, RANBP1, MAGEC1, SSH1, AKAP11, RPAP2, FCGR2C, DUOX2, EIF4G3, KCNA3, ZNF714, BMP3, OR2AJ1, CELSR3, FASTKD4, KRT33B, USP1, CEP89, CENPE, PCBP4, POLR2J, GRM6, POLR1F, NMRAL1, RFXANK,
TAOK3, MICAL1, VPS50, ZNF432, OR2M2, ANO9, RFX8, FRA10AC1, THEM5, LLGL2, GANAB, TBX19, SIGLEC16, LGALS9, GDPD2, ZC3H7B, CASQ2, CSPG4, MMP3, NPIPB15, SSTR1, DYRK1B, CLEC16A, LLGL1, PTTG2,
SPEN, MYH4, VIT, PLB1, HPR, E2F4, FOLR3, TRHR, AGTPBP1, COL5A3, SCN1A, KLKB1, ACBD5, TMC3, CARD11, HPS5, CARD8, FAM90A20, AMOTL1, CAMKK2, TLR7, PIP5K1C, SLC12A3, KRTAP4-6, DUOX1,
SYNPO2L, OR2AP1, CAPN14, ITGB4, KIR2DL3, FAM90A1, DIP2C, PDE4DIP, PPM1F, ASTN2, COL9A3, OR2G2, MYH1, BACH1, ANKRD30A, RGPD3, HYDIN, IFNAR1, DDX12P, PTCH2, HSPA1L, CRYBA4, KMT2C, OR52D1, ZNF682,
DHX37, TNNI3, SGTB, KIF27, MECR, ZNF480, SLC10A2, DEGS2, NANOS3, TRPM3, KMT2A, OR10H5, SIMC1, PLEKHA7, ADAMTS14, SH3TC2, FBXL19, FGF13, SLC6A2, KRTAP19-8, SCYL2, PKP3, GTF2B, GCKR, NIF3L1,
LTBP2, CCL4L1, IGSF3, MST1, EBF4, ZNF816, CD109, NR2C2AP, STC1, INTS6L, FGFR1OP2, MUC5B, PTPRN2, NF1, CCDC157, MDH1B, SLC24A2, ANKRD36C, PRAG1, SVEP1, PCDHGA2, ANO4, MAP2K3, KIF16B, ADAMTS12,
OR2V1, WDHD1, MDN1, SLC7A10, ADAM29, KIF26B, HUNK, SYNE1, HSPA12B, USP40, MBNL3, DNAJC28, TRIB2, THAP9, SRGAP2, MYH8, DBF4, DRC11, ANK2, YME1L1, TUBB8, PADI2, MID1, POTED, GPR84,
IGSF1, OR52A4P, SLC7A1, CATSPERB, ATP9B, IGSF10, FREM1, NUP62CL, MID2, ABR, RFESD, FAM114A1, SRCAP, ADAMTSL2, ZNF304, SHANK1, PIWIL4, OR51I2, ARSG, TPT1, SOS2, HSPA14, DENND4B, CYLC2, ZNF737,
CBLN4, FOXD4L5, WDR81, PDZD2, CYP4F12, PCDHG@, OTOG, TTN, MNS1, IQCN, SLC39A14, FRMPD3, ZNF276, SEMA3D, TRPM8, ZFYVE28, ICE1, HTR1F, IFT70A, GALK2, PIP, SLC5A2, MIS12, PLIN4, CAPN6,
ANKRD35, HTR3E, KRTAP5-10, CEP295, SLC8A3, MUC5AC, PIK3AP1, EFCAB9, DTX2, OR2L1P, ARAP1, KIF20B, FAM169BP, IRF2BPL, OR4K5, AHRR, KIR3DL3, OGA, KRTAP10-11, CDHR2, NBPF10, ZNF688, BTN3A1, FYB1, NEB,
SLC25A47, ALK, CEP83, NOTCH2, DNAJB4, GABRA6
